Organism: Danio rerio
Source: Alliance of Genome Resources disease annotations
Evidence codes: IEA electronic annotation

Associated genes (2):
- nherf1a (NHERF family PDZ scaffold protein 1a): implicated via orthology, IEA based on CG10939 (Dme), NHERF1 (Hsa)
- nherf1b (NHERF family PDZ scaffold protein 1b): implicated via orthology, IEA based on CG10939 (Dme), NHERF1 (Hsa)

Disease: hypophosphatemic nephrolithiasis/osteoporosis 2
A hypophosphatemic nephrolithiasis/osteoporosis that has material basis in heterozygous mutation in the SLC9A3R1 gene on chromosome 17q25.1.
Identifier: DOID:0080078
Synonyms: NHERF1-RELATED CONDITION; NPHLOP2
Parent terms: is a autosomal dominant disease; is a hypophosphatemic nephrolithiasis/osteoporosis; is a renal tubular transport disease
